microRNA set: lysophospholipid translocation (GO:0140329)
Species: Mus musculus
Database: miEAA, GO Annotations indirect mature

microRNAs (1):
- mmu-miR-34b-5p
